# GO0003180 aortic valve morphogenesis

Organism: Mus musculus
Source: miEAA, miRWalk GO mature

microRNAs (2):
mmu-miR-146a-5p, mmu-miR-34a-5p
